Organism: Homo sapiens
Source: Harmonizome dataset GeneRIF Biological Term Annotations
Set type: biological term
Association: gene-biological term associations from literature-supported statements describing functions of genes
Measurement: association by literature curation

Genes (498):
RPTOR, AIFM1, ROCK1, TP53INP2, GOLGA2, IGF1, MIR204, CGAS, DICER1, TMBIM6, EPHB2, PROM1, BIRC2, INSR, H4C14, KITLG, MFN2, PLD2, RB1, EGR1, HSPA8, FOXO1, HERPUD1, HDAC6, CD47,
SQSTM1, DNM1L, PIK3CB, AIM2, DRAM1, TGM2, ATG2A, NUPR1, BAK1, PARP1, CTSB, SHC1, CC2D1A, RAC1, TRPV1, FTL, MIR885, RAB1B, TARDBP, RIPK3, CTSL, RELB, MIR216B, TSC2, PRAM1,
MCOLN2, ADRM1, MIR21, AKT1, CASP8, ATG3, SIRT1, ITGB4, CD44, ITGB1, PTPRS, TXN, EGFR, NPC1, BBC3, DAPK1, YWHAQ, DIRAS3, S1PR1, NOD1, GBA1, HSPA1B, YWHAZ, BAD, STK11,
MCOLN3, DHRSX, TNFSF10, PLD1, ATG13, IL10, MIR205, MIR376B, EPG5, ATG7, USP36, TOLLIP, GJA8, TPR, IFI27, CD40, RDH12, NCOA4, GRN, SCOC, MCOLN1, ATG4B, TAX1BP1, AURKA, WIPI2,
KIT, TBK1, TP63, MIR30B, ATG9A, VMA21, HIF1A, EDEM1, DAOA, BMP4, FBXL20, SVIP, ATG5, FBXW5, PELP1, TGFB1, TP53, CXCR3, MIR181A2, RAB32, TRPA1, EIF4G1, BECN2, CTNNB1, IL6,
EIF4EBP1, XBP1, DNAJB6, LAMP2, PRKD1, APOL1, IL7R, UVRAG, DMPK, BCL2L1, RIPK1, SRC, ATG16L2, CDKN2A, MCL1, SESN2, APP, BAX, PCDH17, PKLR, TLR3, MIR101-1, RUNX3, MVP, FOXO3,
TECPR2, PDCD4, PACRG, RARRES2, BCL2L11, BECN1, BRCA1, MIRLET7G, MFN1, EEF2K, ENG, EIF2AK2, PRKCD, OSCP1, PFN1, BNIP3L, SNAPIN, SIGMAR1, CTSS, COL18A1, TRAF6, TGFBI, GNAI3, SUMO1, DAB2IP,
FADD, BCL2A1, NR4A1, HGS, AGER, WAC, GLUD1, KAT5, ATF4, CAPN1, SMAD1, NFKBIA, BAMBI, CAMKK2, MYO6, PIK3R4, MAPK8, RB1CC1, CSNK2A1, HMGB1, PARK7, VDAC1, HSPA9, EMD, E2F1,
OGT, COL6A1, CASP3, ALDH2, ZKSCAN3, MIR22, EPM2A, ATM, LRRK2, IGFBP3, OLR1, SPI1, WWOX, LTBP1, BRAF, AR, VMP1, BTRC, TOM1, CLN3, MIR199A1, ESR2, MAPK3, NOD2, PGRMC1,
SOD1, EHMT2, PTEN, PHB1, ATG2B, PCLAF, NFE2L2, TFDP3, TFEB, VDAC3, GLI1, DEPTOR, IRGM, DDIT3, MTMR14, GSK3A, XDH, PIK3CG, PPARG, MIR376A1, TMEM74, KRAS, XIAP, MIR106B, COL1A1,
ITPR3, EIF2AK4, MLST8, CXCL9, EPAS1, RAB23, NBR1, RUBCN, CEBPB, MST1, TRIM5, ATG14, ERN1, HDAC1, CD4, MIR30A, FAS, RAB9A, ZC3H12A, RAF1, MT3, TNFRSF1A, CFTR, MAPT, COPZ1,
CCL2, MAP1LC3A, PDCD6IP, PSEN1, WIPI1, PNPLA5, ELAPOR1, PPP2R2B, WDFY3, GLI3, RIPK2, UBQLN1, MFF, SERPINF1, CD46, ATG9B, CAV1, SCRIB, SOX2, ATXN3, PRKAG1, CYP2E1, MTMR3, IAPP, YAP1,
TLR4, ICAM1, ANXA7, CTSD, MIR155, HLA-B, TRAF2, TIGAR, AKT2, LRP1, LRPPRC, MIR216A, CDKN1B, PEBP1, UBE2A, GSK3B, PIK3C3, PRODH, WNT1, LEP, RELA, MIR130A, GPR37, VDAC2, RASD2,
GPSM1, OPTN, RPS6KB1, SIRT6, CYB5A, NAMPT, CHEK1, CXCR4, MIR30C1, CXCL8, LITAF, ATG16L1, BMPR1B, TAGLN, BSG, BAG3, ERBB2, SLC2A9, CDK11B, AEN, ULK2, SGPP1, CDX1, TRIM13, KEAP1,
PML, COPZ2, BIRC5, TUFM, GOLGA4, ISG15, CHUK, TP73, GHRL, RAB5A, MIR93, H3C14, MAP1S, TLR9, CALCOCO2, NAF1, PINK1, NOS3, GFAP, BID, HSF1, PRKAA1, VWF, GABARAPL1, MTOR,
APOL6, SPP1, AGT, MIR30D, LRBA, TMEM192, ATG4C, SHH, HMGN5, PFKFB3, DCN, STAT3, SH3GLB1, USP9X, CERS6, GAA, CCNE1, IL1B, AGO2, RAB1A, ATP13A2, MIR18A, NLRX1, WDR45, EPHA1,
SOCS3, TMEM208, GJA1, IL23A, HSPA5, DRAM2, GABARAPL2, RAB4A, ATG12, UBE2B, HDAC10, PLA2G4A, DEDD, BCL2, MIR23B, MEG3, HMOX1, PRKCI, MYH11, NFKB1, AMBRA1, PRKCG, HSPB1, PRKCSH, VCP,
CLCN3, RNASEL, PRNP, PEA15, SNCA, MAP1LC3B, TRPM8, PLEKHF2, PRKN, MAP1B, SIK2, LACRT, HTT, MYC, ZFYVE26, BCL2L10, CCDC88A, TLR7, GABARAP, KDELR1, BIK, MAPK1, ITPR1, RBX1, NACC1,
RARA, NTRK1, KAT8, IFNG, EIF2AK3, EVA1A, PRKAB1, SPARC, NAPA, MTDH, WRN, ULK1, TIPE1, SPINK1, RPS19, KRT8, IL24, CYP19A1, AVP, TSC1, MAPK9, GNRHR, RAB7A, CD82, MAPK14,
SMAD5, TP53INP1, PIK3CA, STUB1, PRKDC, TNF, CASP10, TM9SF1, NOX4, GRP, BNIP3, EPS8, BOK, FNBP1L, HSPB8, IFNB1, LGALS8, CBX5, ACBD5, TCF20, CIP2A, TXNIP, RAC3

Gene list: autophagy
The process in which cells digest parts of their own cytoplasm; allows for both recycling of macromolecular constituents under conditions of cellular stress and remodeling the intracellular structure for cell differentiation. (Gene Ontology, GO_0006914)
